# Schnyder crystalline corneal dystrophy

Organism: Homo sapiens
Source: DisGeNET, all sources
Class: Disease or Syndrome

Score 0.3 or more (1):
- UBIAD1 (UbiA prenyltransferase domain containing 1)

Score below 0.1, mostly text-mined (6):
PLXNA2, ZEB1, TGFBI, ARID1A, NABP2, SPSB1

UMLS: C0271287
